methionyl-tRNA formyltransferase activity
Escherichia coli K-12, Gene Ontology annotations

Catalysis of the reaction: 10-formyltetrahydrofolate + L-methionyl-tRNA + H2O = tetrahydrofolate + N-formylmethionyl-tRNA.

Identifier: GO:0004479
Parent terms: is a hydroxymethyl-, formyl- and related transferase activity; is a catalytic activity, acting on a tRNA
Aspect: molecular function
Evidence codes: EXP inferred from experiment; IBA biological aspect of ancestor; IDA direct assay; IEA electronic annotation

Genes annotated directly (1):
- fmt (10-formyltetrahydrofolate:L-methionyl-tRNA(fMet) N-formyltransferase): enables, IDA PMID:6989606; EXP PMID:9843487; IEA; IBA
